DISOPYRAMIDE PHOSPHATE
Homo sapiens, Harmonizome dataset DGIdb Drug Targets 2026

Link: https://dgidb.org/results?searchType=drug&searchTerms=DISOPYRAMIDE PHOSPHATE
Set type: drug
Association: protein-drug associations by data aggregation and curation
Measurement: association by data aggregation

Genes (11):
- SCN7A (sodium voltage-gated channel alpha subunit 7)
- SCN11A (sodium voltage-gated channel alpha subunit 11)
- SCN3A (sodium voltage-gated channel alpha subunit 3)
- SCN4A (sodium voltage-gated channel alpha subunit 4)
- SCN2A (sodium voltage-gated channel alpha subunit 2)
- SCN8A (sodium voltage-gated channel alpha subunit 8)
- SCN1A (sodium voltage-gated channel alpha subunit 1)
- SCN10A (sodium voltage-gated channel alpha subunit 10)
- SCN9A (sodium voltage-gated channel alpha subunit 9)
- SCN5A (sodium voltage-gated channel alpha subunit 5)
- KCNH2 (potassium voltage-gated channel subfamily H member 2)
